PD148613
Homo sapiens, Probes & Drugs

Targets (16):
- MEN1 (menin 1): biochemical pActivity 4.85
- MAPT (microtubule associated protein tau): biochemical pActivity 4.85
- IMPA1 (inositol monophosphatase 1): biochemical pActivity 4.9
- ALDH1A1 (aldehyde dehydrogenase 1 family member A1): biochemical pActivity 4.35
- L3MBTL1 (L3MBTL histone methyl-lysine binding protein 1): biochemical pActivity 4.55
- THRB (thyroid hormone receptor beta): biochemical pActivity 4.35
- LMNA (lamin A/C): biochemical pActivity 4.85
- FBXO3 (F-box protein 3): biochemical pActivity 4.8
- PHKA2 (phosphorylase kinase regulatory subunit alpha 2): biochemical pActivity 4.85
- MEX-5: biochemical pActivity 4.99
- GLD-1: biochemical pActivity 5.38
- MAPK1 (mitogen-activated protein kinase 1): biochemical pActivity 4.55
- KMT2A (lysine methyltransferase 2A): biochemical pActivity 4.85
- PKM (pyruvate kinase M1/2): biochemical pActivity 6.15
- POLB (DNA polymerase beta): biochemical pActivity 4.3
- NPSR1 (neuropeptide S receptor 1): biochemical pActivity 5.0
